Transcription factor: TBX1 (T-box transcription factor 1)
Species: Homo sapiens
Database: ChEA3 tissue library, hematopoietic
Content: genes co-expressed with the factor in samples of this tissue

Co-expressed genes (300):
SLC9B1P3 MTCYBP31 CH507-9B2.9 RP4-801G22.3 TUBB8P5 MTHFR CT476828.1 CT476828.10 CT476828.12 CT476828.13 CT476828.14 CT476828.16 CT476828.17 CT476828.18 CT476828.19 CT476828.2 CT476828.23 CT476828.24 CT476828.25 CT476828.3 CT476828.4 CT476828.6 CT476828.9 RP11-272G22.1 RP11-93K22.7
AC006133.7 IGHVIII-67-2 VN1R92P USP9YP27 CYCSP8 PRAMEF10 OR10J7P CPXCR1 RP11-7G12.2 SPANXN3 OR2M7 FSHB PGAM1P9 CST11 RP11-56P9.8 RAB28P3 SLC20A1P1 DBX2 ASCL3 DPP3P1 LMAN1L DUX4L8 EEF1A1P40 MTND4P31 CA15P2
SOX3 PNLIP RP11-118M12.1 SSU72L4 TAS2R2 RP11-795A2.3 PRSS38 VN1R34P RP13-26D14.2 AQP12A RP11-305A4.5 OR4D10 OR11K2P ADAM3B FAM166AP9 ORAI2 RP11-852E15.1 MBD3L4 ACTL8 TRBV25OR9-2 CLUHP5 PLK5 DUX4L25 PAX2 DUX4L20
DUX4L22 DUX4L23 DUX4L24 SIPA1L1 C2CD4D OR1F2P RP11-81M19.3 RP11-275N1.3 CH507-236L23.5 SLC22A7 C11orf16 HNRNPCP9 RP11-64D22.5 YBX1P5 GMPSP1 CAMKK1 H2AB3 RP11-809H16.3 ZDBF2 SCML2P1 PCBP3 MBD3L3 PPATP2 AP3B2 TRIM51DP
OR4U1P RP11-62H7.3 AQP12B HNRNPDLP4 MYO1C EPHX4 CFAP47 RP11-402P6.15 RP11-707M1.7 OR10H3 AC007742.3 ELOCP26 CICP11 HM190170.1 AP001425.14 MTND5P18 HDHD3 KLK8 RP11-402P6.9 C6orf118 ZNF736P2Y TRIM64DP CLEC9A OR8D2 POU3F3
AC074290.1 RP11-557J10.3 TXNDC2 LINGO1 RP13-77O11.12 KRTAP10-13P RP11-420B22.2 MTND4LP20 ACTRT2 RBMXP2 RP11-404F10.6 VN1R28P RP11-753C18.8 AC093084.1 RP11-366M4.18 IGLJ5 LARP7P4 FGF4 RP11-79P5.10 SDR9C7 RP11-123J14.1 RP11-448K10.1 RP11-572M11.2 SPTLC1P3 RPS2P25
HOXD11 PDLIM1P1 RP11-407P15.2 EBLN1 AQP7P5 AQP7P2 FAM25A RPS28P1 OR5BN2P PKP3 RP11-119H12.3 NF1P12 KISS1R AQP7P1 TRABD2A AC007041.2 FOXK1 OLFM5P RBM22P13 RP11-710E1.1 AC020550.7 ALG5 RP11-520H14.1 RP11-294C11.3 LINC02914
CTD-2355J17.2 NDUFB9P1 OR7E129P DLL3 LETM1P2 PNLIPRP1 TMEM139 FOXL2 TMEM202 SMLR1 POU5F1P7 TMEM145 ASPA GRWD1 SOAT2 CDADC1 RP11-493E3.1 ANHX RNF7 HMGCS2 PITX1 MRI1 FAM169A ATP9A RP11-748L13.7
DCDC1 RP11-395C3.1 RP11-718B12.1 DASS-23B5.2 TMPRSS15 RP11-506H20.2 AP000593.5 RP11-511B7.1 GOLGA6A HOMER2P2 HOXD3 KRTAP19-11P ITPRID1 CST12P RP11-541G7.4 RP11-32B5.5 IFNA13 ELOCP22 TRBV22OR9-2 KRTAP12-2 CABP2 RP11-802H3.1 CCNO CTD-2008P7.7 RP11-408E5.4
NEK4P1 HMGA1P1 RP11-444C12.1 RP11-41L14.1 OR3A5P YDJC RBM22P2 CEACAM16 RPL23AP34 TAAR9 OPLAH RP11-397P13.7 RP11-12N13.2 EPHB4 BCL2L12P1 APOA4 RARB RP11-138C24.2 OR9I3P LRRTM1 NPM1P26 RPL5P4 PBOV1 DLGAP2 AC009237.10
CCDC140 SH2D3A HOXD13 RPL36AP35 CTB-14A14.1 JAG2 GAGE12C GAGE12D HSPA8P18 RPL9P31 RP11-402P6.13 RP11-805F19.4 ZNF705A CSNK1G3 CSMD1 FBXL18 RNF6P1 SMARCE1P2 ATE1OSP MACC1 SPHK2 AMH VIPR2 OR11J2P PODXL2
RP11-268G12.2 ELOA3DP GS1-115M3.4 BTF3P11 GTF2IRD2 SUMF1 RP11-19J5.1 ADAD1 ATP6V0E1P4 ADGRB1 TRAV21 RP5-1114G22.1 GRIN2D NCKAP1 RP11-338O1.3 RP13-643D4.1 OCSTAMP TMUB1 RAC3 CTD-2616J11.15 LONP1 CBS PMP2 LSR ZNF705D
